PILRA (Homo sapiens): relations recorded in curated interaction databases

PILRA interacts with ACTA2 (BioGRID) [PMID 33961781]; APLP1 (IntAct) [PMID 30388101]; B4GALNT3 (IntAct/BioGRID) [PMID 26186194, 28514442, 33961781]; B4GALNT4 (IntAct/BioGRID) [PMID 26186194, 28514442, 33961781]; C4A (IntAct) [PMID 30388101]; COLEC12 (IntAct) [PMID 22396535]; CORO6 (BioGRID) [PMID 33961781]; DNPH1 (IntAct/BioGRID) [PMID 21988832]; FAM114A2 (IntAct/BioGRID) [PMID 32296183]; FCAR (HPRD) [PMID 15085135]; KIAA0319L (IntAct/BioGRID) [PMID 26186194, 28514442, 33961781]; LAMA4 (IntAct/BioGRID) [PMID 26186194, 28514442, 33961781]; LRRTM4 (IntAct/BioGRID) [PMID 26186194, 28514442, 33961781]; NID2 (IntAct/BioGRID) [PMID 26186194, 28514442, 33961781]; NPDC1 (IntAct) [PMID 22396535, 30388101]; PAICS (IntAct/BioGRID) [PMID 32296183]; PFDN5 (IntAct/BioGRID) [PMID 32296183]; PIANP (IntAct) [PMID 30388101]; PIK3C2A (BioGRID) [PMID 33961781]; PILRB (IntAct/BioGRID) [PMID 26186194, 28514442]; PODXL (IntAct/BioGRID) [PMID 26186194, 28514442]; PTPN11 (BioGRID/HPRD) [PMID 10660620, 10903717]; PTPN6 (IntAct/BioGRID/HPRD) [PMID 10660620, 10903717]; RIGI (BioGRID) [PMID 32513696]; SAR1B (BioGRID) [PMID 26186194].
PILRA interacts with SORBS1 (IntAct/BioGRID) [PMID 21988832]; SORCS1 (IntAct) [PMID 30388101]; TOM1 (IntAct/BioGRID) [PMID 32296183]; TRIM68 (IntAct/BioGRID) [PMID 26186194, 28514442, 33961781]; UROD (IntAct/BioGRID) [PMID 32296183].